Organism: Homo sapiens
Source: DisGeNET, all sources
Class: Disease or Syndrome

Score 0.3 or more (5):
MYO7A, USH1C, CDH23, PCDH15, USH1G

Score below 0.1, mostly text-mined (9):
ACTB, STS, CNGB1, FGL1, LRRC32, HPS1, RPE, AP3B1, NOC2L

Disease: USHER SYNDROME, TYPE IB (disorder)
UMLS: C1848638
